Transcription factor: GATA3 (GATA binding protein 3)
Species: Homo sapiens
Database: ChEA3 tissue library, breast
Content: genes co-expressed with the factor in samples of this tissue

Co-expressed genes (300):
GSE1 FOXA1 NPEPL1 ASCL2 RAB17 ZNF467 CACNG4 FBP1 CBFA2T3 ERBB3 DYNLL2 CGN PRRT3 ZNF512B ENSA DRC4 GID8 MLPH IQCE PIAS3 SOX12 ESRP2 RMND5B EPM2AIP1 TBX2
CDC50B ICA1 EEIG1 ABCA2 MRFAP1L1 EMP2 STX16 CYB561 RPRM ZBTB42 RGL2 CCDC170 ULK1 GPR27 CXXC5 MSX2 KRT8 INPP5J PCBP2 RP11-43F13.1 PPDPF KCNK15 ZNF687 GALNT6 PPP1R37
SH3GLB2 TM7SF2 TBC1D9 BCAS3 FAM174B STARD10 LDOC1 SEPHS2 C1orf56 TKFC ZNRF1 DEGS2 ABHD11 FAM120AOS VAPB NHSL3 KRT18 CHMP1A MAZ SULT2B1 TDH ARF3 TMEM184A RXRA SPOUT1
SEZ6L2 RNF208 STRBP ADRA2C CNNM3 NHERF1 GTF2IP1 CERS2 MYO5C SYNE4 TMC4 VPS37C ATXN7L3B PATZ1 LLGL2 ARSD ILDR1 FAAH WBP1 CNNM4 LSM14B DBNDD1 PPP1R13B SSH3 ACVR1B
ANXA9 TESMIN SUPT4H1 PTK6 NSUN5P2 GET4 SHTN1 CAMSAP3 CDH1 TBC1D30 ZNF768 KRT19 BBS4 HSPB1 ROGDI TJP3 IQANK1 ALDH5A1 ATP2C2 SPDEF TMEM134 CACNA1H TSEN54 AAGAB SULF2
MCCC2 H3-3B SMARCD2 NUDT16L1 SEMA4C CLDN3 SPATA2 TCEAL4 ZMYND8 PRPF6 PLEKHH1 SLC29A2 MBD6 RAB15 UPK2 P4HTM IDH2 BCL9L TSPAN15 PSMC5 GRB2 CORO1B MBTPS1 PFDN4 TMEM150C
ABCA3 METRN FBRS SHROOM2 ARHGAP8 NUDT17 MKS1 XBP1 LHX1 SYT1 CAPN12 RAB6C NUMA1 TMEM120A GNAS NECTIN2 PAN2 POGZ TBL1X BRF1 RAB11FIP3 RHBDF1 RAB11FIP4 AKT1 RPS3
CRACDL SYNGR2 DNAJC30 PRR13 NPDC1 KCNC3 DCAF7 ATOSA ETFA CDK5RAP3 EPN3 DCAF11 HMGN1P20 DTNA PIEZO1 CACFD1 INPPL1 CREB3L4 P2RY2 HID1 RAB1B RP11-5A19.5 HDDC3 NELFCD HCN2
SRP14 UBTF MYEF2 PRMT6 TRIM45 PRICKLE4 IRX5 PACS2 ZNF703 SMIM14 AP1M2 MYH14 GRIN1 TERF2IP LONRF2 ZMYND11 TRAPPC2L AMDHD2 EVL RAB5B IST1 RBM8A REEP5 HTT MARVELD3
RAE1 PALM3 PLA2G4F SPATA2L STK36 USP7 PKP4 ARRDC1 HNRNPF TARBP2 ACOT4 MYO6 PI4KB OSR2 GPR160 IFT122 ARFGAP2 EPS15L1 PAGR1 CASKIN1 SYNGAP1 CELF1 PIGM ATP6AP1 GREB1
PLEKHA6 RBBP8NL THNSL2 EEF1A2 MTERF2 GRHL2 SPRYD3 RARA MAGEF1 RP11-163E9.1 RNF223 PRRC2B PTPA KRT80 RAD9A PCGF3 CACNB3 IL18BP ANGEL1 TTC31 N4BP3 TSTD1 SLC9A2 HEATR6 MTHFSD
ARHGEF16 ABCC5 NCAM2 CELSR2 MGMT KMT5B TCEA2 STAG3L1 RUSC1 TUBA5P DSCAM TMEM205 AP4B1 IVD PPP4C CTPS2 TTC39A MYB YBX2 COA5 PPP1R3D UPK3B AMZ1 GLCCI1 TUBD1
